Factor: MKI67 (marker of proliferation Ki-67)
Species: Homo sapiens
Database: ChIP-Atlas target genes
Method: ChIP-seq peaks within 1 kb of the transcription start site, averaged over public experiments; at most 1,000 genes are listed

Genes ranked by mean peak score (8):
MTRNR2L2, MTRNR2L8, RGPD2, RGPD1, SNX16, CTNNB1, FRA10AC1, PLEKHM3
